Organism: Saccharomyces cerevisiae
Source: YeastEnrichr library GO Molecular Function 2018
Set type: genes annotated to a Gene Ontology molecular function

Genes (9):
POP4, MRD1, IMP4, RRP5, POP6, RPF1, BRX1, SNM1, RMP1

Gene list: rRNA primary transcript binding (GO:0042134)
